# YKL-01-116

Organism: Homo sapiens
Source: Probes & Drugs

Targets (6):
- CCNH (cyclin H): biochemical pActivity 8.12
- CDK7 (cyclin dependent kinase 7): biochemical pActivity 8.12
- MNAT1 (MNAT1 component of CDK activating kinase): biochemical pActivity 8.12
- CDK2 (cyclin dependent kinase 2): biochemical pActivity 5.94
- HIPK4 (homeodomain interacting protein kinase 4): biochemical pActivity 6.26
- MELK (maternal embryonic leucine zipper kinase): biochemical pActivity 6.26
